# CDK7 (cyclin dependent kinase 7)

Organism: Homo sapiens
Source: KEA3, prePPI library
Content: binding partners predicted by PrePPI

Interacting proteins (708):
A2M, ABI1, ABL1, ABL2, ACVR1, ACVR1B, ACVR1C, ACVR2B, ADRM1, AIFM1, AK6, AKT1, AKT2, AKT3, ANAPC10, ANAPC2, ANAPC4, ANKRD49, ANXA2, APAF1, APC, APP, APTX, AR, ARID1A,
ARRB2, ASF1A, ATF7IP, ATG3, ATG5, ATM, ATP2B4, ATP5F1B, ATXN1, ATXN3, AURKA, AURKB, AURKC, BARD1, BAX, BIRC5, BIRC7, BLM, BLOC1S2, BRAF, BRCA1, BRCA2, BRF1, BRF2, BTRC,
BUB1B, BUB3, CABLES1, CABLES2, CALCOCO2, CALR, CAMK1, CAMK1D, CAMKK1, CAMKK2, CAND1, CASK, CASP3, CCAR2, CCNA1, CCNA2, CCNB1, CCNB2, CCNB3, CCNC, CCND1, CCND2, CCND3, CCNE1, CCNE2,
CCNF, CCNG1, CCNG2, CCNH, CCNI, CCNK, CCNL2, CCNO, CCNP, CCNQ, CCNT1, CCNT2, CCNY, CCNYL1, CCT2, CCT5, CCT6A, CD2AP, CDC14A, CDC16, CDC23, CDC25C, CDC37, CDC6, CDC7,
CDK1, CDK10, CDK11A, CDK11B, CDK12, CDK13, CDK14, CDK16, CDK17, CDK18, CDK19, CDK2, CDK20, CDK3, CDK4, CDK5, CDK5R1, CDK5R2, CDK5RAP1, CDK6, CDK7, CDK8, CDK9, CDKL2, CDKL3,
CDKN1A, CDKN1B, CDKN2A, CDKN2B, CDKN2C, CDKN2D, CDKN3, CECR2, CENPS, CHAF1B, CHEK1, CHEK2, CHMP1B, CHMP3, CHUK, CIDEA, CILK1, CIT, CKS1B, CKS2, CLK1, CLK4, COPB1, COPS2, COPS5,
CRK, CRKL, CSK, CSNK1A1, CSNK1D, CSNK1E, CSNK1G3, CSNK2A1, CSNK2A2, CSNK2A3, CSNK2B, CTDP1, CTNNB1, CUL1, CUL2, CUL3, CUL4A, CUL4B, CUX1, CYCS, DAXX, DCLRE1A, DDB1, DDX27, DDX54,
DFFA, DFFB, DHX38, DLG1, DNAJA1, DNASE2, DTL, DUSP10, DYNLT3, DYRK1A, DYRK2, DYRK3, E2F1, E2F3, EEF1A2, EEF1E1, EGFR, EIF2AK3, EIF2S2, EIF4E, ELAVL1, ELL, ELL2, ELL3, ELOA,
ELOB, EMSY, ENDOG, EP300, ERBB2, ERCC1, ERCC2, ERCC3, ERCC4, ERCC5, ERCC6, ERCC8, ERN1, ERN2, ESR1, ESR2, EZH2, FAN1, FARSB, FEM1A, FHL2, FKBP1A, FKBP4, FKBP5, FLT1,
FOXL2, FTSJ3, GABPA, GABPB1, GABPB2, GADD45A, GAK, GNAI2, GNAI3, GPS1, GRB2, GRIP1, GRK2, GSK3A, GSK3B, GTF2A1, GTF2A2, GTF2B, GTF2E1, GTF2E2, GTF2F1, GTF2F2, GTF2H1, GTF2H2, GTF2H2C,
GTF2H3, GTF2H4, GTF2H5, GTF2I, GTPBP4, H1-1, H2AX, H2AZ1, H2AZ2, H3-3A, H3C13, HDAC1, HDAC2, HDAC3, HDAC6, HIPK1, HIPK2, HIPK3, HLA-DQA1, HMGB1, HNRNPF, HNRNPU, HSD17B4, HSP90AA1, HSP90AB1,
HSPA1L, HSPA2, HSPA4, HSPA5, HSPA8, HSPH1, IGF1, IGF1R, IKBKB, IKBKE, ILF2, ILK, INSR, INTS13, IRAK1, ISG20, ITK, JAK2, KALRN, KAT5, KDM3A, KIN, KMT2A, KMT2E, KRAS,
LASP1, LATS1, LATS2, LIG1, LIG4, LIMK1, LIMK2, LRRK2, LYN, MAGOH, MAK, MAP2K1, MAP2K2, MAP2K3, MAP2K4, MAP2K6, MAP2K7, MAP3K1, MAP3K10, MAP3K11, MAP3K12, MAP3K13, MAP3K2, MAP3K20, MAP3K21,
MAP3K4, MAP3K5, MAP3K6, MAP3K7, MAP3K9, MAP4K1, MAP4K3, MAP4K4, MAP4K5, MAPK1, MAPK11, MAPK12, MAPK13, MAPK14, MAPK3, MAPK4, MAPK6, MAPK9, MAPKAPK2, MAPKAPK5, MARK2, MARK3, MASP1, MASTL, MBD4,
MBP, MCM7, MCTS1, MED1, MED13, MED14, MED16, MED17, MED21, MED23, MED24, MED26, MED30, MED4, MED7, MELK, MINK1, MMS19, MNAT1, MOB4, MPG, MPLKIP, MRE11, MRPS35, MSH6,
MTA1, MYC, NBN, NCK1, NCOA2, NCOA3, NCOA4, NEDD1, NEDD4, NEDD4L, NEIL1, NEIL2, NEIL3, NEK1, NEK11, NEK2, NEK3, NEK4, NEK6, NEK7, NEK9, NFKBIA, NIM1K, NLK, NOTCH1,
NPM1, NR0B1, NR0B2, NR1H2, NR2F2, NRBP1, NRIP1, NSFL1C, NTHL1, OGG1, OXSR1, PA2G4, PABPC4, PAK1, PAK2, PAK3, PAK4, PAK5, PAK6, PAN2, PARK7, PARP1, PBK, PCGF6, PCNA,
PDCD10, PDCD6IP, PDPK1, PELO, PES1, PHB2, PHKG2, PI4KB, PIAS1, PIAS2, PIK3C3, PIM1, PIM2, PIM3, PIN1, PKMYT1, PKN1, PKN2, PKN3, PLK1, PLK4, PLPP1, PML, PNCK, PNKP,
POLD1, POLD2, POLD3, POLE, POLE2, POLL, POLR2A, POLR2B, POLR2C, POLR2D, POLR2E, POLR2F, POLR2G, POLR2H, POLR2I, POLR2J, POLR2K, POLR2L, PPARGC1A, PPARGC1B, PPP1CA, PPP1CB, PPP1CC, PPP1R13B, PPP2CA,
PPP2R1A, PPP6C, PPT1, PPWD1, PRKAA1, PRKAA2, PRKACA, PRKACB, PRKACG, PRKAG1, PRKAR1B, PRKAR2A, PRKAR2B, PRKCA, PRKCB, PRKCD, PRKCE, PRKCG, PRKCH, PRKCI, PRKCQ, PRKCZ, PRKD1, PRKD3, PRKG2,
PRKX, PRP4K, PSKH1, PSKH2, PSMC1, PSMC2, PSMD1, PSMD10, PSMD4, PTEN, PTGES3, PTK2, PTK2B, PTPN11, PTPN3, PXK, RAB11A, RAB31, RAB6C, RAD21, RAD23A, RAD23B, RAD50, RAF1, RAN,
RAP1A, RAPH1, RARA, RARG, RASA1, RB1, RBBP4, RBFOX2, RBL1, RBM14, RCC1, RFC1, RFC2, RFC3, RFC4, RFC5, RHOA, RIOK2, RIOK3, RIPK1, RIPK2, RNF14, RNF168, RNF4, RNF6,
RNMT, ROCK1, ROCK2, RPA1, RPA2, RPA3, RPS3, RPS6KB1, RPS6KB2, RPS6KC1, RSF1, RTF1, RUVBL1, RUVBL2, RXRA, RXRG, RYK, SCO1, SCYL2, SCYL3, SEH1L, SFN, SHC1, SIK1, SIK2,
SIK3, SIRT1, SLA2, SLC30A9, SLK, SLX1A, SLX4, SMAD1, SMAD2, SMAD3, SMARCA4, SMARCA5, SMC3, SMUG1, SNW1, SOD1, SPRTN, SQSTM1, SRC, SRCIN1, SRF, SRPK1, SRPK2, SRSF1, SSRP1,
STAT1, STAT3, STK11, STK16, STK17B, STK24, STK25, STK26, STK3, STK36, STK38, STK38L, STK4, STRADA, SUB1, SUMO1, SUMO2, SUPT4H1, SUPT5H, SYK, TADA3, TAF1, TAF10, TAF11, TAF12,
TAF1L, TAF2, TAF4, TAF4B, TAF5, TAF6, TAF7, TAF9, TAF9B, TAOK1, TAOK2, TAOK3, TARS1, TBC1D32, TBK1, TBL1XR1, TBP, TBPL1, TBPL2, TCEA1, TCEA2, TCEA3, TCP1, TDG, TFAP4,
TGFB1I1, TGFBR1, TGFBR2, THRA, THRAP3, TLK1, TLK2, TNIK, TOP1, TOR1B, TP53, TP53BP2, TP53RK, TPD52L1, TRAF6, TRIB1, TRIB2, TRIB3, TRIM24, TRIM28, TSG101, TSSK4, TTF1, TTK, UBE2A,
UBE2B, UBE2D1, UBE2D3, UBE2G1, UBE2I, UBE2N, UBE2V2, UBE3A, UBR5, UBXN2B, UHMK1, USP16, UVSSA, VAV3, VCP, VDR, WASL, WDR12, WDR20, WDR33, WEE1, XAB2, XPA, XPC, XRCC5,
XRN2, YES1, YWHAB, YWHAE, YWHAG, YWHAH, YWHAQ, YWHAZ
